# latero-nasal process ectoderm

Organism: Mus musculus
Source: Alliance of Genome Resources curated wild-type expression
Aspect: anatomical structure

Genes expressed here (18):
- Bmp4 (bone morphogenetic protein 4): (TS18, RNA in situ) PMID:12694205; (TS16, RNA in situ) PMID:18586087; 1 more
- Cyp26a1 (cytochrome P450, family 26, subfamily a, polypeptide 1): (TS17, RNA in situ) PMID:10354487
- Dlx5 (distal-less homeobox 5): (TS17, RNA in situ) PMID:10433912
- Erbb4 (erb-b2 receptor tyrosine kinase 4): (TS19, immunohistochemistry) PMID:9563567
- Esrp1 (epithelial splicing regulatory protein 1): (TS19, RNA in situ) PMID:33234718
- Esrp2 (epithelial splicing regulatory protein 2): (TS19, RNA in situ) PMID:33234718
- Fgf10 (fibroblast growth factor 10): (TS19, RNA in situ) PMID:11165488
- Fgf8 (fibroblast growth factor 8): (TS17, RNA in situ) PMID:20845426; (TS17, RNA in situ) PMID:11165488; 3 more
- Fgf9 (fibroblast growth factor 9): (TS17, RNA in situ) PMID:11165488; (TS19, RNA in situ) PMID:11165488
- Flnb (filamin, beta): (TS19, RNA in situ) PMID:33013468
- Flrt3 (fibronectin leucine rich transmembrane protein 3): (TS19, RNA in situ) PMID:19635589
- Gata3 (GATA binding protein 3): (TS18, RNA in situ) PMID:34272563
- Irf6 (interferon regulatory factor 6): (TS18, RNA in situ) PMID:16245336; (TS17, RNA in situ) PMID:16245336; 1 more
- Jag2 (jagged 2): (TS18, RNA in situ) PMID:9486542
- Mid1 (midline 1): (TS17, RNA in situ) PMID:26788540
- Mid2 (midline 2): (TS17, RNA in situ) PMID:26788540
- Mki67 (antigen identified by monoclonal antibody Ki 67): (TS17, immunohistochemistry) PMID:32253237
- Scube3 (signal peptide, CUB domain, EGF-like 3): (TS19, RNA in situ) PMID:17258941

Identifier: EMAPA:16806
Parent terms: part of latero-nasal process; part of nasal process ectoderm
